PERIVENTRICULAR WHITE MATTER HYPERINTENSITIES
Homo sapiens, Enrichr library GWAS Catalog 2025

Set type: genes mapped to variants associated with a trait
Resource: https://www.ebi.ac.uk/gwas

Genes (41):
- TRIM47 (tripartite motif containing 47)
- SPEF2 (sperm flagellar and cilia associated 2)
- SIRAL2 (SIR2 antiphage like 2)
- TSPAN14 (tetraspanin 14)
- KLHL24 (kelch like family member 24)
- RECQL5 (RecQ like helicase 5)
- PRDM16 (PR/SET domain 16)
- MTFMT (mitochondrial methionyl-tRNA formyltransferase)
- ANGPT1 (angiopoietin 1)
- CCDC88A (coiled-coil and HOOK domain protein 88A)
- NBEAL1 (neurobeachin like 1)
- NOS3 (nitric oxide synthase 3)
- PLEKHG1 (pleckstrin homology and RhoGEF domain containing G1)
- DEGS2 (delta 4-desaturase, sphingolipid 2)
- EVPL (envoplakin)
- TLN2 (talin 2)
- CYP20A1 (cytochrome P450 family 20 subfamily A member 1)
- CSF1 (colony stimulating factor 1)
- LRMDA (leucine rich melanocyte differentiation associated)
- ZNF831 (zinc finger protein 831)
- PLSCR5 (phospholipid scramblase family member 5)
- GON4L (gon-4 like)
- EFEMP1 (EGF-like fibulin extracellular matrix protein 1)
- CC2D2B (coiled-coil and C2 domain containing 2B)
- STN1 (STN1 subunit of CST complex)
- SNX31 (sorting nexin 31)
- ANK2 (ankyrin 2)
- GNA13 (G protein subunit alpha 13)
- XDH (xanthine dehydrogenase)
- CALCRL (calcitonin receptor like receptor)
- NMT1 (N-myristoyltransferase 1)
- IGF2 (insulin like growth factor 2)
- PGPEP1L (pyroglutamyl-peptidase I like)
- BORCS5 (BLOC-1 related complex subunit 5)
- POLR2F (RNA polymerase II, I and III subunit F)
- VPS37C (VPS37C subunit of ESCRT-I)
- G3BP1 (G3BP stress granule assembly factor 1)
- COL4A2 (collagen type IV alpha 2 chain)
- UROC1 (urocanate hydratase 1)
- SH3PXD2A (SH3 and PX domains 2A)
- MUTYH (mutY DNA glycosylase)
